GO term: regulation of cell size
Species: Schizosaccharomyces pombe
Database: Gene Ontology annotations
Description: Any process that modulates the size of a cell.
Identifier: GO:0008361
Synonyms: cell size control
Parent terms: is a regulation of cellular component size
Child terms with annotated genes: cell volume homeostasis (3); positive regulation of cell size (1); regulation of extent of cell growth (1)
Aspect: biological process
Evidence codes: IDA direct assay; NAS non-traceable author statement

Genes annotated directly (2):
- cdc25 (protein tyrosine phosphatase Cdc25): involved in, NAS
- cdr2 (serine/threonine protein kinase Cdr2): involved in, IDA (happens during mitotic G2 phase) PMID:30639107

Further genes annotated to more specific terms (4):
- msy1 (MS ion channel protein 1)
- plo1 (Polo kinase Plo1)
- pkd2 (plasma membrane TRP-like calcium ion channel Pkd2)
- msy2 (MS ion channel protein 2)
